microRNA set: HAUS1
Species: Homo sapiens
Database: miEAA, NPInter mature

microRNAs (5):
hsa-miR-216a-3p, hsa-miR-27b-3p, hsa-miR-365a-3p, hsa-miR-365b-3p, hsa-miR-3681-3p
